Gene set: snRNA transcription (GO:0009301)
Species: Danio rerio
Database: FishEnrichr library GO Biological Process GeneRIF Predicted zscore
Set type: genes predicted for the term from their co-expression with genes already linked to it

Genes (68):
- tlr1 (toll-like receptor 1)
- ddx39ab (DExD-box helicase 39Ab)
- cyp19a1a (cytochrome P450 family 19 subfamily A member 1a)
- aurka (aurora kinase A)
- hdac1 (histone deacetylase 1)
- foxi1 (forkhead box i1)
- dhfr (dihydrofolate reductase)
- terf2ip (telomeric repeat binding factor 2, interacting protein)
- kri1 (KRI1 homolog)
- snai1b (snail family zinc finger 1b)
- rer1 (retention in endoplasmic reticulum sorting receptor 1)
- gdf3 (growth differentiation factor 3)
- cdx1a (caudal type homeobox 1a)
- nop10 (NOP10 ribonucleoprotein homolog (yeast))
- smad7 (SMAD family member 7)
- gemin2 (gem nuclear organelle associated protein 2)
- gnrh2 (gonadotropin releasing hormone 2)
- avd (avidin)
- cdx4 (caudal type homeobox 4)
- hes6 (hes family bHLH transcription factor 6)
- nxt2 (nuclear transport factor 2-like export factor 2)
- dpy30 (dpy-30 histone methyltransferase complex regulatory subunit)
- kif7 (kinesin family member 7)
- pnrc2 (proline-rich nuclear receptor coactivator 2)
- pou5f3 (POU domain, class 5, transcription factor 3)
- ccnd1 (cyclin D1)
- fosab (Fos proto-oncogene, AP-1 transcription factor subunit b)
- hes3 (hes family bHLH transcription factor 3)
- med10 (mediator complex subunit 10)
- her1 (hairy-related 1)
- polr1d (RNA polymerase I and III subunit D)
- ssrp1a (structure specific recognition protein 1a)
- asb11 (ankyrin repeat and SOCS box containing 11)
- apela (apelin receptor early endogenous ligand)
- snw1 (SNW domain containing 1)
- aicda (activation induced cytidine deaminase)
- mecp2 (methyl CpG binding protein 2)
- brd2a (bromodomain containing 2a)
- bmp2b (bone morphogenetic protein 2b)
- cenpw (centromere protein W)
- dkc1 (dyskerin pseudouridine synthase 1)
- ifng1r (interferon gamma related)
- pth4 (parathyroid hormone 4)
- mul2 (mitochondrial E3 ubiquitin protein ligase 2)
- slc43a1a (solute carrier family 43 member 1a)
- twsg1a (twisted gastrulation BMP signaling modulator 1a)
- tlr20.2 (toll-like receptor 20, tandem duplicate 2)
- cxcr4a (C-X-C motif chemokine receptor 4a)
- map9 (microtubule-associated protein 9)
- sp5l (Sp5 transcription factor-like)
- sox19a (SRY-box transcription factor 19a)
- fignl1 (fidgetin like 1)
- her7 (hairy and enhancer of split related-7)
- mespba (mesoderm posterior ba)
- vrtn (vertebrae development associated)
- sox3 (SRY-box transcription factor 3)
- rac1a (Rac family small GTPase 1a)
- edem1 (ER degradation enhancing alpha-mannosidase like protein 1)
- foxh1 (forkhead box H1)
- vox (ventral homeobox)
- hspb1 (heat shock protein family B (small) member 1)
- stm (starmaker)
- ccm2 (CCM2 scaffold protein)
- prrc1 (proline-rich coiled-coil 1)
- fbl (fibrillarin rRNA 2'-O-methyltransferase)
- tbx16 (T-box transcription factor 16)
- znfl1 (zinc finger-like gene 1)
- bmp7a (bone morphogenetic protein 7a)
